GO term: cellular stress response to acid chemical
Species: Mus musculus
Database: Gene Ontology annotations
Description: Any process that results in a change in state or activity of a cell (in terms of movement, secretion, enzyme production, gene expression, etc.) as a result of a disturbance in cellular homeostasis caused by the chemical structure of the anion portion of a dissociated acid (rather than the acid acting as a proton donor). The acid chemical may be in gaseous, liquid or solid form.
Identifier: GO:0097533
Parent terms: is a stress response to acid chemical; part of cellular response to stress; part of cellular response to acid chemical
Aspect: biological process
Evidence codes: IEA electronic annotation; ISO sequence orthology

Genes annotated directly (2):
- Vegfa (vascular endothelial growth factor A): involved in, IEA; ISO
- Klf2 (Kruppel-like transcription factor 2 (lung)): involved in, IEA; ISO
